Gene list: Azoxymethane
Species: Homo sapiens
Database: Harmonizome dataset CTD Gene-Chemical Interactions
Link: http://ctdbase.org/detail.go?type=chem&acc=D001397
Set type: chemical
Association: gene-chemical associations by manual literature curation
Measurement: association by literature curation

Genes (57):
AGER, AKT1, ARG1, BCL2, CCND1, CDH1, CDKN1A, CDKN1B, CDKN2A, CSK, FASLG, FOLR1, GSK3B, HMOX1, HRAS, IFNG, IGF1, IL10, IL13, IL17A, IL1A, IL1B, IL1RN, IL2, IL3,
IL5, IL6, IL9, KRAS, LEP, MAPK1, MAPK3, MKI67, MMP26, MMP7, MMP9, MRC1, MTOR, MYC, NFE2L2, NFKB1, NOS2, PCNA, PLA2G2A, PRKCB, PTGS2, PTP4A3, RELA, RPS6, SLC19A1,
SRC, STAT3, TGFB1, TNF, TP53, VCAM1, VEGFA
